receptor ligand activity
Mus musculus, miEAA, miRPathDB GO Molecular function mature

microRNAs (5):
mmu-miR-133b-3p, mmu-miR-675-3p, mmu-miR-3112-5p, mmu-miR-133a-3p, mmu-miR-27a-5p
